Mo-molybdopterin cofactor biosynthetic process
Homo sapiens, Gene Ontology annotations

The chemical reactions and pathways resulting in the formation of the Mo-molybdopterin cofactor, essential for the catalytic activity of some enzymes. The cofactor consists of a mononuclear molybdenum (Mo) ion coordinated by one or two molybdopterin ligands.

Identifier: GO:0006777
Synonyms: Mo-molybdopterin cofactor anabolism; Mo-molybdopterin cofactor biosynthesis; Mo-molybdopterin cofactor formation; Mo-molybdopterin cofactor synthesis; Moco biosynthesis; Moco biosynthetic process
Parent terms: is a Mo-molybdopterin cofactor metabolic process; is a molybdopterin cofactor biosynthetic process
Aspect: biological process
Evidence codes: IBA biological aspect of ancestor; IDA direct assay; IEA electronic annotation; IMP mutant phenotype; TAS traceable author statement

Genes annotated directly (6):
- GPHN (gephyrin): involved in, IDA PMID:26613940; IMP PMID:9990024; IEA; IBA
- MOCOS (molybdenum cofactor sulfurase): involved in, IMP PMID:11302742; IEA
- MOCS1 (molybdenum cofactor synthesis 1): involved in, TAS PMID:12754701; IDA PMID:15180982; IMP PMID:16021469; IMP PMID:29368224; 4 more
- MOCS2 (molybdenum cofactor synthesis 2): involved in, IDA PMID:12732628; IDA PMID:15073332; IDA PMID:16021469; IDA PMID:25709896; 3 more
- MOCS3 (molybdenum cofactor synthesis 3): involved in, IDA PMID:15073332; IDA PMID:18650437; IDA PMID:22453920; IMP PMID:30817134; 1 more
- NFS1 (NFS1 cysteine desulfurase): involved in, IDA PMID:18650437

Complexes and other annotated entities (1):
- Molybdopterin synthase complex: involved in, IDA PMID:16021469
